# maternal diabetes

Organism: Homo sapiens
Source: Harmonizome dataset HPO Gene-Disease Associations
Set type: phenotype
Association: gene-phenotype associations by mapping disease genes to disease phenotypes
Measurement: association by data aggregation

Genes (15):
- SOX3 (SRY-box transcription factor 3)
- FGFR1 (fibroblast growth factor receptor 1)
- GJA1 (gap junction protein alpha 1)
- HESX1 (HESX homeobox 1)
- NKX2-5 (NK2 homeobox 5)
- PDX1 (pancreatic and duodenal homeobox 1)
- VANGL1 (VANGL planar cell polarity protein 1)
- PPARG (peroxisome proliferator activated receptor gamma)
- PTF1A (pancreas associated transcription factor 1a)
- SOX2 (SRY-box transcription factor 2)
- SHH (sonic hedgehog signaling molecule)
- PROKR2 (prokineticin receptor 2)
- OTX2 (orthodenticle homeobox 2)
- FUZ (fuzzy planar cell polarity protein)
- PPP1R3A (protein phosphatase 1 regulatory subunit 3A)

Link: http://compbio.charite.de/hpoweb/showterm?id=HP:0009800
